# branchiootic syndrome 1

Organism: Rattus norvegicus
Source: Rat Genome Database disease ontology annotations
Evidence codes: ISO sequence orthology

A branchiootic syndrome that has material basis in heterozygous mutation in the EYA1 gene on chromosome 8q13.

Genes annotated directly (3):
- Eya1 (EYA transcriptional coactivator and phosphatase 1): ISO from OMIM; ISO from ClinVar PMID:10464653
- Scn5a (sodium voltage-gated channel alpha subunit 5): ISO from ClinVar
- Six1 (SIX homeobox 1): ISO from ClinVar PMID:12843324

Identifier: DOID:0061209
Synonyms: BOS1; BO syndrome 1
Parent terms: is a autosomal dominant disease; is a branchiootic syndrome
